# regulation of NAD(P)H oxidase activity (GO:0033860)

Organism: Mus musculus
Source: miEAA, GO Annotations indirect mature

microRNAs (3):
mmu-miR-345-3p, mmu-miR-3473c, mmu-miR-669d-5p
